# ammonium transmembrane transport

Organism: Gallus gallus
Source: Gene Ontology annotations
Aspect: biological process
Evidence codes: IBA biological aspect of ancestor; IEA electronic annotation; ISS sequence or structural similarity

The process in which ammonium is transported across a membrane. Ammonium is the cation NH4+.

Genes annotated directly (4):
- AQP1 (aquaporin 1): involved in, IEA
- AQP8 (aquaporin 8): involved in, IEA
- RHCG (Rh family C glycoprotein): involved in, IEA; ISS; IBA
- SLC12A2 (solute carrier family 12 member 2): involved in, IEA

Genes annotated directly: involved in, IEA; IBA (4):
LOC100858256, RHAG, RHBG, RHCE

Identifier: GO:0072488
Synonyms: ammonium membrane transport
Parent terms: is a transmembrane transport; is a nitrogen compound transport
